Gene list: 17087938-Table1
Species: Homo sapiens
Database: Harmonizome dataset GeneSigDB Published Gene Signatures
Study: PMID:17087938
Link: http://genesigdb.org/genesigdb/signaturedetail.jsp?signatureId=17087938-Table1
Set type: PubMedID
Association: gene-PubMedID associations by PubMedID of publication reporting gene signature
Measurement: association by data aggregation

Genes (11):
CDH1, IGFBP3, LYVE1, PSMD10, GPC3, BIRC5, TOP2A, HGF, PDGFRA, TERT, CCND1
